Bilateral sensorineural hearing impairment
Homo sapiens, Human Phenotype Ontology gene annotations

A form of sensorineural hearing impairment that affects both ears.

Identifier: HP:0008619
Synonyms: Bilateral nerve deafness; Bilateral sensorineural deafness; Bilateral sensorineural hearing loss; Hearing loss, sensorineural, bilateral
Parent terms: is a Sensorineural hearing impairment

Genes with this phenotype in their diseases (98):
- MT-CO3 (mitochondrially encoded cytochrome c oxidase III): MELAS syndrome (OMIM:540000)
- ATG7 (autophagy related 7): spinocerebellar ataxia, autosomal recessive 31 (OMIM:619422, 2/12)
- PSAP (prosaposin): Metachromatic leukodystrophy, late infantile form (ORPHA:309256, occasional); Metachromatic leukodystrophy, adult form (ORPHA:309271, occasional); Metachromatic leukodystrophy, juvenile form (ORPHA:309263, occasional)
- DCAF17 (DDB1 and CUL4 associated factor 17): Woodhouse-Sakati syndrome (ORPHA:3464, very frequent)
- RFC4 (replication factor C subunit 4): Morimoto-Ryu-Malicdan neuromuscular syndrome (OMIM:621010, 3/3)
- ACTG1 (actin gamma 1): autosomal dominant nonsyndromic hearing loss 20 (OMIM:604717)
- RRM2B (ribonucleotide reductase regulatory TP53 inducible subunit M2B): Rod-Cone Dystrophy, Sensorineural Deafness, and Fanconi-Type Renal Dysfunction (OMIM:268315, 1/6)
- CLCNKA (chloride voltage-gated channel Ka): Bartter syndrome type 4 (ORPHA:89938, very frequent)
- MT-TS2 (mitochondrially encoded tRNA serine 2 (AGU/C)): MELAS syndrome (OMIM:540000)
- STRC (stereocilin): Deafness-Infertility Syndrome (OMIM:611102, 10/10)
- SOX2 (SRY-box transcription factor 2): anophthalmia/microphthalmia-esophageal atresia syndrome (OMIM:206900, 1/1)
- DNAJC19 (DnaJ heat shock protein family (Hsp40) member C19): Dilated cardiomyopathy with ataxia (ORPHA:66634, very rare)
- SPTBN1 (spectrin beta, non-erythrocytic 1): developmental delay, impaired speech, and behavioral abnormalities (OMIM:619475, 1/29)
- GTF2H5 (general transcription factor IIH subunit 5): Trichothiodystrophy (ORPHA:33364, occasional)
- MRAS (muscle RAS oncogene homolog): Noonan syndrome 11 (OMIM:618499, 1/1)
- CATSPER2 (cation channel sperm associated 2): Deafness-Infertility Syndrome (OMIM:611102, 10/10)
- ITGB3 (integrin subunit beta 3): Fetal and neonatal alloimmune thrombocytopenia (ORPHA:853, very rare)
- SQSTM1 (sequestosome 1): Frontotemporal dementia with motor neuron disease (ORPHA:275872, occasional)
- MT-ND6 (mitochondrially encoded NADH dehydrogenase 6): MELAS syndrome (OMIM:540000)
- ERCC3 (ERCC excision repair 3, TFIIH core complex helicase subunit): Trichothiodystrophy (ORPHA:33364, occasional)
- ATP6V1B2 (ATPase H+ transporting V1 subunit B2): autosomal dominant deafness - onychodystrophy syndrome (OMIM:124480, 1/1)
- SLC12A2 (solute carrier family 12 member 2): Delpire-McNeill syndrome (OMIM:619083, 2/6); Kilquist syndrome (OMIM:619080, 1/1)
- RNU5B-1 (RNA, U5B small nuclear 1): neurodevelopmental disorder with seizures and joint laxity (OMIM:621302, 1/1)
- IARS2 (isoleucyl-tRNA synthetase 2, mitochondrial): Cataract-growth hormone deficiency-sensory neuropathy-sensorineural hearing loss-skeletal dysplasia syndrome (ORPHA:436174, very frequent)
- MT-TS1 (mitochondrially encoded tRNA serine 1 (UCN)): MELAS syndrome (OMIM:540000)
- DSPP (dentin sialophosphoprotein): deafness, autosomal dominant 39, with dentinogenesis imperfecta 1 (OMIM:605594)
- MT-TH (mitochondrially encoded tRNA histidine): MELAS syndrome (OMIM:540000)
- CD109 (CD109 molecule): Fetal and neonatal alloimmune thrombocytopenia (ORPHA:853, very rare)
- TBK1 (TANK binding kinase 1): Frontotemporal dementia with motor neuron disease (ORPHA:275872, occasional)
- DNAJC3 (DnaJ heat shock protein family (Hsp40) member C3): Juvenile-onset diabetes mellitus-central and peripheral neurodegeneration syndrome (ORPHA:445062, frequent)
- TARDBP (TAR DNA binding protein): Frontotemporal dementia with motor neuron disease (ORPHA:275872, occasional)
- MT-ND1 (mitochondrially encoded NADH dehydrogenase 1): MELAS syndrome (OMIM:540000)
- NARS2 (asparaginyl-tRNA synthetase 2, mitochondrial): hearing loss, autosomal recessive 94 (OMIM:618434, 4/4)
- AARS1 (alanyl-tRNA synthetase 1): Trichothiodystrophy (ORPHA:33364, occasional)
- COA8 (cytochrome c oxidase assembly factor 8): Non-progressive predominantly posterior cavitating leukoencephalopathy with peripheral neuropathy (ORPHA:436271, frequent)
- TARS1 (threonyl-tRNA synthetase 1): Trichothiodystrophy (ORPHA:33364, occasional)
- TUBB3 (tubulin beta 3 class III): Cortical dysgenesis with pontocerebellar hypoplasia due to TUBB3 mutation (ORPHA:300570, occasional)
- GP1BB (glycoprotein Ib platelet subunit beta): Fetal and neonatal alloimmune thrombocytopenia (ORPHA:853, very rare)
- MT-TL2 (mitochondrially encoded tRNA leucine 2 (CUN)): MELAS syndrome (OMIM:540000)
- MAP3K20 (mitogen-activated protein kinase kinase kinase 20): Split-foot malformation-mesoaxial polydactyly syndrome (ORPHA:488232, very frequent)
- ATP6V0A4 (ATPase H+ transporting V0 subunit a4): renal tubular acidosis, distal, 3, with or without sensorineural hearing loss (OMIM:602722, 9/23)
- ITGA2B (integrin subunit alpha 2b): Fetal and neonatal alloimmune thrombocytopenia (ORPHA:853, very rare)
- CHSY1 (chondroitin sulfate synthase 1): temtamy preaxial brachydactyly syndrome (OMIM:605282)
- DAP3 (death associated protein 3): Perrault syndrome 7 (OMIM:621101, 3/3)
- CHCHD10 (coiled-coil-helix-coiled-coil-helix domain containing 10): Frontotemporal dementia with motor neuron disease (ORPHA:275872, occasional)
- ITGA2 (integrin subunit alpha 2): Fetal and neonatal alloimmune thrombocytopenia (ORPHA:853, very rare)
- RTTN (rotatin): Microcephalic cortical malformations-short stature due to RTTN deficiency (ORPHA:468631, occasional)
- FLNA (filamin A): Melnick-Needles syndrome (OMIM:309350, 1/1)
- TWNK (twinkle mtDNA helicase): Sensory ataxic neuropathy-dysarthria-ophthalmoparesis syndrome (ORPHA:70595, frequent)
- LOXHD1 (lipoxygenase homology PLAT domains 1): autosomal recessive nonsyndromic hearing loss 77 (OMIM:613079, 7/7)
- MYO7A (myosin VIIA): autosomal dominant nonsyndromic hearing loss 11 (OMIM:601317)
- LHFPL5 (LHFPL tetraspan subfamily member 5): autosomal recessive nonsyndromic hearing loss 67 (OMIM:610265)
- MT-TW (mitochondrially encoded tRNA tryptophan): MELAS syndrome (OMIM:540000)
- GTF2E2 (general transcription factor IIE subunit 2): trichothiodystrophy 6, nonphotosensitive (OMIM:616943); Trichothiodystrophy (ORPHA:33364, occasional)
- KCNQ1 (potassium voltage-gated channel subfamily Q member 1): Jervell and Lange-Nielsen syndrome (ORPHA:90647, very frequent)
- LETM1 (leucine zipper and EF-hand containing transmembrane protein 1): neurodegeneration, childhood-onset, with multisystem involvement due to mitochondrial dysfunction (OMIM:620089, 11/14)
- ERCC2 (ERCC excision repair 2, TFIIH core complex helicase subunit): Trichothiodystrophy (ORPHA:33364, occasional)
- TBC1D24 (TBC1 domain family member 24): DOORS syndrome (OMIM:220500)
- MYO3A (myosin IIIA): hearing loss, autosomal dominant 90 (OMIM:620722)
- FUS (FUS DNA/RNA binding protein): Frontotemporal dementia with motor neuron disease (ORPHA:275872, occasional)
- POGZ (pogo transposable element derived with ZNF domain): intellectual disability-microcephaly-strabismus-behavioral abnormalities syndrome (OMIM:616364, 1/2)
- CLCNKB (chloride voltage-gated channel Kb): Bartter syndrome type 4 (ORPHA:89938, very frequent)
- CARS1 (cysteinyl-tRNA synthetase 1): Trichothiodystrophy (ORPHA:33364, occasional)
- GRXCR2 (glutaredoxin and cysteine rich domain containing 2): autosomal recessive nonsyndromic hearing loss 101 (OMIM:615837, 3/3)
- ARSA (arylsulfatase A): Metachromatic leukodystrophy, late infantile form (ORPHA:309256, occasional); Metachromatic leukodystrophy, adult form (ORPHA:309271, occasional); Metachromatic leukodystrophy, juvenile form (ORPHA:309263, occasional)
- MT-TC (mitochondrially encoded tRNA cysteine): MELAS syndrome (OMIM:540000)
- MPEG1 (macrophage expressed 1): immunodeficiency 77 (OMIM:619223, 1/1)
- BSND (barttin CLCNK type accessory subunit beta): Bartter syndrome type 4 (ORPHA:89938, very frequent)
- YARS1 (tyrosyl-tRNA synthetase 1): neurologic, endocrine, and pancreatic disease, multisystem, infantile-onset 2 (OMIM:619418, 7/7)
- MT-TL1 (mitochondrially encoded tRNA leucine 1 (UUA/G)): MELAS syndrome (OMIM:540000)
- NAXD (NAD(P)HX dehydratase): NAD(P)HX dehydratase deficiency (OMIM:618321, 1/6)
- COL4A6 (collagen type IV alpha 6 chain): hearing loss, X-linked 6 (OMIM:300914, 4/4)
- SIX6 (SIX homeobox 6): anophthalmia/microphthalmia-esophageal atresia syndrome (OMIM:206900, 1/1)
- RBMX (RNA binding motif protein X-linked): intellectual developmental disorder, X-linked, syndromic, Shashi type (OMIM:300238, 4/7)
- AFG3L2 (AFG3 like matrix AAA peptidase subunit 2): optic atrophy 12 (OMIM:618977, 1/1)
- POU3F4 (POU class 3 homeobox 4): Xq21 microdeletion syndrome (ORPHA:1435, frequent)
- COL4A3 (collagen type IV alpha 3 chain): Alport syndrome 3b, autosomal recessive (OMIM:620536, 1/6)
- POLG (DNA polymerase gamma, catalytic subunit): Sensory ataxic neuropathy-dysarthria-ophthalmoparesis syndrome (ORPHA:70595, frequent)
- GP1BA (glycoprotein Ib platelet subunit alpha): Fetal and neonatal alloimmune thrombocytopenia (ORPHA:853, very rare)
- MT-CO1 (mitochondrially encoded cytochrome c oxidase I): MELAS syndrome (OMIM:540000)
- KCNE1 (potassium voltage-gated channel subfamily E regulatory subunit 1): Jervell and Lange-Nielsen syndrome (ORPHA:90647, very frequent)
- IGF1 (insulin like growth factor 1): Growth delay due to insulin-like growth factor type 1 deficiency (ORPHA:73272, very frequent)
- RNF113A (ring finger protein 113A): Trichothiodystrophy (ORPHA:33364, occasional)
- VCP (valosin containing protein): Frontotemporal dementia with motor neuron disease (ORPHA:275872, occasional)
- DBR1 (debranching RNA lariats 1): Trichothiodystrophy (ORPHA:33364, occasional)
- MYH14 (myosin heavy chain 14): MYH14-related peripheral neuropathy-myopathy-hoarseness-hearing loss syndrome (ORPHA:397744, frequent)
- MT-TF (mitochondrially encoded tRNA phenylalanine): MELAS syndrome (OMIM:540000)
- MPLKIP (M-phase specific PLK1 interacting protein): Trichothiodystrophy (ORPHA:33364, occasional)
- ACOX1 (acyl-CoA oxidase 1): peroxisomal acyl-CoA oxidase deficiency (OMIM:264470)
- ADAMTSL1 (ADAMTS like 1): Microcephaly-facial dysmorphism-ocular anomalies-multiple congenital anomalies syndrome (ORPHA:521445, frequent)
- MT-CYB (mitochondrially encoded cytochrome b): MELAS syndrome (OMIM:540000)
- MT-TQ (mitochondrially encoded tRNA glutamine): MELAS syndrome (OMIM:540000)
- MARS2 (methionyl-tRNA synthetase 2, mitochondrial): Autosomal recessive spastic ataxia with leukoencephalopathy (ORPHA:314603, occasional)
- MT-CO2 (mitochondrially encoded cytochrome c oxidase II): MELAS syndrome (OMIM:540000)
- MT-TV (mitochondrially encoded tRNA valine): MELAS syndrome (OMIM:540000)
- MT-ND5 (mitochondrially encoded NADH dehydrogenase 5): MELAS syndrome (OMIM:540000)
- MAP1B (microtubule associated protein 1B): hearing loss, autosomal dominant 83 (OMIM:619808, 7/7)
- MT-TK (mitochondrially encoded tRNA lysine): MELAS syndrome (OMIM:540000)
